Phenotype: viable (part 5 of 12)
Species: Saccharomyces cerevisiae S288C
Database: Saccharomyces Genome Database phenotype annotations
Description: The ability to grow under standard growth conditions. For S. cerevisiae, this means that visible colonies are formed from single cells on complete glucose medium (YPD) plates at 30 deg C under normal atmospheric conditions.
Identifier: APO:0000113
Parent terms: is a essentiality
Child terms with annotated genes: viable (doxorubicin) (1); viable (glucitol) (1); viable (calcium dichloride) (1)
Aspect: observable

Genes whose perturbation gives this phenotype, continued:
- SNR50: null, classical genetics PMID:10024243
- TMA23: null, systematic mutation set PMID:12140549
- MEC3: null, systematic mutation set PMID:12140549
- MRPL36: null, systematic mutation set PMID:12140549
- UPA1 (putative methyltransferase): null, systematic mutation set PMID:12140549
- MLH1: null, systematic mutation set PMID:12140549
- YMR316C-B: null, systematic mutation set PMID:12140549
- YDR182W-A: null, systematic mutation set PMID:16510898
- COA4: null, systematic mutation set PMID:12140549
- QRI5 (mitochondrial 37S ribosomal protein mS38 QRI5): null, systematic mutation set PMID:12140549
- CTF4 (chromatin-binding protein CTF4): null, classical genetics PMID:1448101; null, systematic mutation set PMID:12140549
- TIM11: null, systematic mutation set PMID:16510898
- SBE22: null, systematic mutation set PMID:12140549
- YGR111W: null, homozygous diploid, systematic mutation set PMID:11470404; null, systematic mutation set PMID:12140549
- MET16: null, systematic mutation set PMID:12140549
- GSH1: null, systematic mutation set PMID:12140549
- DOM34 (ribosome dissociation factor DOM34): null, systematic mutation set PMID:12140549
- SAC3 (Sac3p): null, systematic mutation set PMID:12140549
- MRPL7: null, systematic mutation set PMID:12140549
- PTC2: null, classical genetics PMID:9528768
- YJR154W: null, systematic mutation set PMID:12140549
- CMK2: null, systematic mutation set PMID:12140549
- IRC14: null, systematic mutation set PMID:12140549
- ADE8: null, systematic mutation set PMID:12140549
- CKB2: null, systematic mutation set PMID:12140549
- ALY2 (Aly2p): null, homozygous diploid, systematic mutation set PMID:11470404; null, systematic mutation set PMID:12140549
- FMP10: null, homozygous diploid, systematic mutation set PMID:11470404; null, systematic mutation set PMID:12140549
- YMR105W-A: null, systematic mutation set PMID:16510898
- SCM4: null, systematic mutation set PMID:12140549
- MRP20: null, systematic mutation set PMID:12140549
- YGR017W: null, systematic mutation set PMID:12140549
- RAD34: null, systematic mutation set PMID:12140549
- YPL150W: null, systematic mutation set PMID:12140549
- LTP1: null, systematic mutation set PMID:12140549
- YJL067W: null, systematic mutation set PMID:12140549
- MMP1: null, systematic mutation set PMID:12140549
- CAM1: null, systematic mutation set PMID:12140549
- SWE1: null, systematic mutation set PMID:12140549
- YBR027C: null, systematic mutation set PMID:12140549
- NVJ3 (Nvj3p): null, systematic mutation set PMID:12140549
- SNR68: null, classical genetics PMID:10024243
- BDH1: null, classical genetics PMID:10938079; null, systematic mutation set PMID:12140549
- CKS1: null, classical genetics PMID:15467473
- RAD3: reduction of function, classical genetics PMID:2846277; reduction of function, classical genetics PMID:3885009; reduction of function, classical genetics PMID:3023877
- AVT1: null, systematic mutation set PMID:12140549
- NGK1: null, systematic mutation set PMID:12140549
- MED1: null, systematic mutation set PMID:12140549
- RIP1: null, systematic mutation set PMID:12140549
- MMF1: null, classical genetics, CSM with 2% glucose, environment-dependent essentiality; required on rich but not defined medium with 2% glucose; may rel PMID:29632376
- SLO1: null, classical genetics PMID:12620189; null, systematic mutation set PMID:16510898
- TPD3: null, systematic mutation set PMID:12140549
- MNE1: null, homozygous diploid, systematic mutation set PMID:11470404; null, systematic mutation set PMID:12140549
- LAF1: null, systematic mutation set PMID:12140549
- SMF2: null, systematic mutation set PMID:12140549
- INP1: null, homozygous diploid, systematic mutation set PMID:11470404; null, systematic mutation set PMID:12140549
- MNS1: null, classical genetics PMID:1714453; null, systematic mutation set PMID:12140549
- BAS1: null, classical genetics PMID:3303332; null, systematic mutation set PMID:12140549
- YNCC0005W: null, systematic mutation set PMID:24453985
- VPS62: null, systematic mutation set PMID:12140549; null, classical genetics PMID:17543551
- VTS1: null, classical genetics PMID:11445562; null, systematic mutation set PMID:12140549
- HRD1: null, systematic mutation set PMID:12140549
- PTK1: null, systematic mutation set PMID:12140549
- PUG1: null, systematic mutation set PMID:12140549
- HLJ1: null, systematic mutation set PMID:12140549
- MRPL40: null, systematic mutation set PMID:12140549
- ICS3: null, systematic mutation set PMID:12140549
- ACO1: null, systematic mutation set PMID:12140549
- HER2: null, systematic mutation set PMID:12140549
- DCS1: null, systematic mutation set PMID:12140549
- NMD4: null, systematic mutation set PMID:12140549
- GID11 (Gid11p): null, systematic mutation set PMID:12140549
- HSP12: null, systematic mutation set PMID:12140549; null, classical genetics PMID:14570591
- FIN1: null, classical genetics PMID:11929974; null, systematic mutation set PMID:12140549
- OPI1: null, systematic mutation set PMID:12140549
- PAN2: null, classical genetics PMID:10669874; null, systematic mutation set PMID:12140549
- ROY1: null, systematic mutation set PMID:12140549
- PRS4: null, systematic mutation set PMID:12140549
- YMR086C-A: null, systematic mutation set PMID:12140549
- SAL1: null, classical genetics PMID:10407274; null, systematic mutation set PMID:12140549; null, classical genetics PMID:18562646
- PKH2 (serine/threonine protein kinase PKH2): null, classical genetics PMID:9639312; null, systematic mutation set PMID:12140549
- YBR277C: null, systematic mutation set PMID:12140549
- RNH1: null, systematic mutation set PMID:12140549
- YOR034C-A: null, systematic mutation set PMID:16510898
- YNCG0018C: null, systematic mutation set PMID:24453985
- OCH1: null, systematic mutation set PMID:12140549
- TDA6: null, systematic mutation set PMID:12140549
- TDA1: null, systematic mutation set PMID:12140549
- MIP1: null, systematic mutation set PMID:12140549
- YOL107W: null, classical genetics PMID:9639312; null, systematic mutation set PMID:12140549
- VRP1: null, systematic mutation set PMID:12140549
- YRB2: null, classical genetics PMID:16143306
- COR1: null, systematic mutation set PMID:12140549
- YSA1: null, systematic mutation set PMID:12140549
- CMC1: null, systematic mutation set PMID:12140549
- VAM6: null, systematic mutation set PMID:12140549
- BNI1: null, systematic mutation set PMID:12140549
- OPI10: null, classical genetics PMID:9090058; null, systematic mutation set PMID:12140549
- YMR193C-A: null, systematic mutation set PMID:12140549
- YLR416C: null, systematic mutation set PMID:12140549
- ECM31: null, systematic mutation set PMID:12140549
- KNH1: null, systematic mutation set PMID:12140549
- TPS2: null, systematic mutation set PMID:12140549
- FMP16: null, systematic mutation set PMID:12140549
- MSF1: null, systematic mutation set PMID:12140549
- ENB1: null, classical genetics PMID:11120744; null, systematic mutation set PMID:12140549
- YME1: null, systematic mutation set PMID:12140549
- ADR1: null, systematic mutation set PMID:12140549
- YBR071W: null, systematic mutation set PMID:12140549
- YOR225W: null, systematic mutation set PMID:12140549
- SNR41: null, classical genetics PMID:10024243
- YAL016C-B: null, systematic mutation set PMID:16510898
- TAH1: null, systematic mutation set PMID:12140549
- CDA1 (chitin deacetylase CDA1): null, systematic mutation set PMID:12140549
- YAK1: null, systematic mutation set PMID:12140549
- PPR1: null, systematic mutation set PMID:12140549
- SSN8 (cyclin-dependent protein serine/threonine kinase regulator SSN8): null, systematic mutation set PMID:12140549
- LAP3: null, systematic mutation set PMID:12140549
- THI12: null, systematic mutation set PMID:12140549
- BOR1: null, systematic mutation set PMID:12140549
- STE7: null, systematic mutation set PMID:12140549
- HNT3: null, systematic mutation set PMID:12140549
- SIP5 (Sip5p): null, systematic mutation set PMID:12140549
- SWM1: null, homozygous diploid, systematic mutation set PMID:11470404; null, systematic mutation set PMID:12140549
- VID28: null, systematic mutation set PMID:12140549
- FIR1: null, systematic mutation set PMID:12140549
- BIG1: null, classical genetics PMID:9545237; null, classical genetics PMID:12112232
- ELM1: null, systematic mutation set PMID:12140549
- DPC25: null, systematic mutation set PMID:12140549
- THI21: null, systematic mutation set PMID:12140549
- RPL6B: null, systematic mutation set PMID:12140549
- MHP1: null, systematic mutation set PMID:12140549
- MRX19: null, systematic mutation set PMID:12140549; null, classical genetics PMID:12489128
- SIW14: null, classical genetics PMID:10649453; null, systematic mutation set PMID:12140549
- PHM7: null, systematic mutation set PMID:12140549
- AAH1: null, systematic mutation set PMID:12140549
- YPR150W: null, systematic mutation set PMID:12140549
- ADH5: null, systematic mutation set PMID:12140549
- YKL068W-A: null, systematic mutation set PMID:16510898
- YPR015C: null, systematic mutation set PMID:12140549; null, systematic mutation set PMID:20413493
- PDC1: null, systematic mutation set PMID:12140549
- GPA1: null, classical genetics, homozygous null diploid cells PMID:3113739; null, systematic mutation set PMID:12140549
- TDH2: null, systematic mutation set PMID:12140549
- MTO1: null, systematic mutation set PMID:12140549; null, systematic mutation set PMID:20413493
- PNP1: null, classical genetics PMID:11466296; null, systematic mutation set PMID:12140549
- EST3: null, systematic mutation set PMID:12140549
- CPS1 (Gly-Xaa carboxypeptidase): null, systematic mutation set PMID:12140549
- ISW2: null, classical genetics PMID:10077188; null, classical genetics PMID:10090725; null, systematic mutation set PMID:12140549
- RPA34: null, classical genetics PMID:9121426; null, systematic mutation set PMID:12140549
- ARK1: null, classical genetics PMID:10649453; null, systematic mutation set PMID:12140549
- POS5: null, systematic mutation set PMID:12140549
- PHO92: null, homozygous diploid, systematic mutation set PMID:11470404; null, systematic mutation set PMID:12140549
- YLR122C: null, systematic mutation set PMID:12140549
- VHS2: null, systematic mutation set PMID:12140549
- BXI1: null, systematic mutation set PMID:12140549
- MHF2: null, systematic mutation set PMID:16510898
- YBL071C (uncharacterized protein): null, systematic mutation set PMID:12140549
- MPH1: null, classical genetics PMID:10077188; null, systematic mutation set PMID:12140549
- DIT2: null, systematic mutation set PMID:12140549
- SND2: null, systematic mutation set PMID:12140549
- YDR124W: null, systematic mutation set PMID:12140549
- CRG1: null, systematic mutation set PMID:12140549; null, classical genetics PMID:9873020
- VPS73: null, systematic mutation set PMID:12140549; null, classical genetics PMID:17543551
- YHL008C: null, systematic mutation set PMID:12140549
- SGF11: null, systematic mutation set PMID:12140549; null, classical genetics PMID:15282323
- YNCO0019W: null, systematic mutation set PMID:24453985
- HEL1: null, classical genetics PMID:10375630; null, systematic mutation set PMID:12140549
- MUM2: null, systematic mutation set PMID:12140549
- PAU7: null, systematic mutation set PMID:12140549
- GPD1 (glycerol-3-phosphate dehydrogenase (NAD(+)) GPD1): null, systematic mutation set PMID:12140549
- PAP2: null, systematic mutation set PMID:12140549
- PEX1: null, systematic mutation set PMID:12140549
- YDJ1: reduction of function, classical genetics PMID:1527016; null, systematic mutation set PMID:12140549
- YSP3: null, systematic mutation set PMID:12140549
- OPY1: null, systematic mutation set PMID:12140549
- ECM29: null, systematic mutation set PMID:12140549
- IRE1: null, systematic mutation set PMID:12140549; null, classical genetics PMID:11101517
- MYO5 (myosin 5): null, classical genetics PMID:8682864; null, systematic mutation set PMID:12140549
- DBP7: null, classical genetics PMID:10375630; null, systematic mutation set PMID:12140549
- STE11: null, systematic mutation set PMID:12140549
- YER181C: null, systematic mutation set PMID:12140549
- RPL13A: null, systematic mutation set PMID:12140549
- TRP1: null, systematic mutation set PMID:12140549
- NUP120: null, systematic mutation set PMID:12140549
- YEL014C: null, systematic mutation set PMID:12140549
- SIC1 (cyclin-dependent protein serine/threonine kinase inhibiting protein SIC1): null, classical genetics PMID:8164683; null, systematic mutation set PMID:12140549
- AFT2: null, classical genetics, mutant strain displays no obvious iron-related phenotypes PMID:11734641; null, systematic mutation set PMID:12140549
- PIN2: null, systematic mutation set PMID:12140549
- SAW1: null, systematic mutation set PMID:12140549
- BPH1: null, systematic mutation set PMID:12140549
- IRC16: null, systematic mutation set PMID:12140549
- SOH1: null, systematic mutation set PMID:12140549
- UBC7: null, systematic mutation set PMID:12140549
- FRT1: null, classical genetics PMID:15189990; null, systematic mutation set PMID:12140549
- SWD1: null, classical genetics PMID:11752412; null, systematic mutation set PMID:12140549
- SMY1: null, systematic mutation set PMID:12140549
- GND2: null, systematic mutation set PMID:12140549
- YJR098C: null, systematic mutation set PMID:12140549
- PFS1: null, homozygous diploid, systematic mutation set PMID:11470404; null, systematic mutation set PMID:12140549
- YLR232W: null, systematic mutation set PMID:12140549
- UFD2: null, systematic mutation set PMID:12140549
- PAU23: null, systematic mutation set PMID:12140549
- BUD9: null, systematic mutation set PMID:12140549
- SRB5: null, systematic mutation set PMID:12140549
- MID1: null, classical genetics PMID:7526155; null, systematic mutation set PMID:12140549
- ALE1: null, systematic mutation set PMID:12140549
- TRI1: null, classical genetics PMID:11500378; null, systematic mutation set PMID:12140549
- RGT1: null, classical genetics PMID:10095102; null, systematic mutation set PMID:12140549
- PDA1: null, systematic mutation set PMID:12140549
- MSN5: null, systematic mutation set PMID:12140549
- NAS6: null, systematic mutation set PMID:12140549
- ERP4: null, systematic mutation set PMID:12140549
- REC8: null, systematic mutation set PMID:12140549
- YRA2 (Yra2p): null, systematic mutation set PMID:12140549
- SLC1: null, classical genetics PMID:8408076; null, systematic mutation set PMID:12140549
- SNR36: null, classical genetics PMID:9182768; null, classical genetics PMID:7630735
- ATP1: null, systematic mutation set PMID:12140549
- GAS4: null, homozygous diploid, systematic mutation set PMID:11470404; null, systematic mutation set PMID:12140549; null, classical genetics PMID:17189486
- APL1: null, systematic mutation set PMID:12140549
- STE12: null, systematic mutation set PMID:12140549
- VPS21: null, systematic mutation set PMID:12140549
- MXR2: null, classical genetics PMID:11929995; null, systematic mutation set PMID:12140549
- YKL106C-A: null, systematic mutation set PMID:16510898
- MSC1: null, systematic mutation set PMID:12140549
- UFD4: null, systematic mutation set PMID:12140549
- RNQ1 (prion domain-containing protein RNQ1): null, systematic mutation set PMID:12140549; null, classical genetics PMID:11274415
- ELO3: null, classical genetics PMID:8027068; null, systematic mutation set PMID:12140549
- ASK10: null, systematic mutation set PMID:12140549
- RPS25A (40S ribosomal protein eS25 RPS25A): null, systematic mutation set PMID:12140549
- TPO5: null, systematic mutation set PMID:12140549
- OPT1: null, systematic mutation set PMID:12140549
- ATP10: null, systematic mutation set PMID:12140549
- YJL120W: null, systematic mutation set PMID:12140549
- YNL198C: null, systematic mutation set PMID:12140549
- KTA1: null, systematic mutation set PMID:12140549
- PFD1 (prefolding complex chaperone subunit): null, systematic mutation set PMID:12140549
- OSM1: null, systematic mutation set PMID:12140549
- YPR147C: null, systematic mutation set PMID:12140549
- VVS1: null, systematic mutation set PMID:12140549
- NUC1: null, systematic mutation set PMID:12140549
- MAC1: null, systematic mutation set PMID:12140549
- GPI1: null, classical genetics, permissive temperature (25°C) PMID:8910381
- LCL3: null, systematic mutation set PMID:12140549
- YOR338W: null, homozygous diploid, systematic mutation set PMID:11470404; null, systematic mutation set PMID:12140549
- GID8: null, systematic mutation set PMID:12140549
- YNCL0007W: null, systematic mutation set PMID:24453985
- RSM7: null, systematic mutation set PMID:12140549
- REC102: null, systematic mutation set PMID:12140549
- HDA3: null, systematic mutation set PMID:12140549
- ICT1: null, classical genetics PMID:9717239; null, homozygous diploid, systematic mutation set PMID:11470404; null, systematic mutation set PMID:12140549
- MPA43: null, systematic mutation set PMID:12140549
- YPQ1: null, systematic mutation set PMID:12140549; null, classical genetics PMID:11788967
- CTK1: null, systematic mutation set PMID:12140549; null, systematic mutation set PMID:20413493
- AFT1: null, systematic mutation set PMID:12140549
- ARR2: null, systematic mutation set PMID:12140549
- TAX4: null, systematic mutation set PMID:12140549
- PTC3: null, systematic mutation set PMID:12140549
- ERV41: null, systematic mutation set PMID:12140549
- BMT5: null, systematic mutation set PMID:12140549
- PMT2: null, classical genetics PMID:8144453; null, systematic mutation set PMID:12140549
- SWI3: null, systematic mutation set PMID:12140549
- CPR7: null, classical genetics PMID:9371805; null, classical genetics PMID:8873448; null, systematic mutation set PMID:12140549
- YMR155W: null, systematic mutation set PMID:12140549
- ECM12: null, systematic mutation set PMID:12140549
- FRE8: null, systematic mutation set PMID:12140549
- DFM1: null, systematic mutation set PMID:12140549
- DLT1: null, systematic mutation set PMID:12140549
- PPS1: null, systematic mutation set PMID:12140549
- STB3: null, systematic mutation set PMID:12140549
- GIS2: null, systematic mutation set PMID:12140549
- ADE6: null, systematic mutation set PMID:12140549
- MRL1: null, homozygous diploid, systematic mutation set PMID:11470404; null, systematic mutation set PMID:12140549
- MEF1: null, systematic mutation set PMID:12140549
- YDL186W: null, homozygous diploid, systematic mutation set PMID:11470404; null, systematic mutation set PMID:12140549
- YKR018C: null, classical genetics PMID:10375630; null, systematic mutation set PMID:12140549
- EEB1: null, systematic mutation set PMID:12140549; null, classical genetics PMID:16361250
- YMR315W: null, systematic mutation set PMID:12140549
- CUS2: null, classical genetics PMID:9710584; null, systematic mutation set PMID:12140549
- BFR1: null, systematic mutation set PMID:12140549
- MSH1: null, systematic mutation set PMID:12140549
- RIM13: null, systematic mutation set PMID:12140549
- ADF1: null, classical genetics PMID:20195295
- PST1: null, systematic mutation set PMID:12140549
- COS111: null, classical genetics PMID:10407271; null, systematic mutation set PMID:12140549
- GRR1: null, systematic mutation set PMID:12140549
- UBP8: null, systematic mutation set PMID:12140549
- ESC1: null, systematic mutation set PMID:12140549
- YDR262W: null, systematic mutation set PMID:12140549
- LDH1: null, systematic mutation set PMID:12140549
- SRP68: null, systematic mutation set PMID:20413493
- TDH1: null, systematic mutation set PMID:12140549
- RDR1: null, classical genetics PMID:11353088; null, systematic mutation set PMID:12140549
- DFG16: null, systematic mutation set PMID:12140549
- MEU1: null, systematic mutation set PMID:12140549
- YER084W: null, homozygous diploid, systematic mutation set PMID:11470404; null, systematic mutation set PMID:12140549
- YDR193W: null, systematic mutation set PMID:12140549
- CLN1: null, classical genetics PMID:2569741; null, systematic mutation set PMID:12140549
- VAB2: null, systematic mutation set PMID:12140549
- FMP52: null, systematic mutation set PMID:12140549
- YGL235W: null, systematic mutation set PMID:12140549
- YBR062C: null, systematic mutation set PMID:12140549
- GRX6: null, systematic mutation set PMID:12140549
- CBS2: null, systematic mutation set PMID:12140549
- COG1: null, classical genetics PMID:11703943; null, systematic mutation set PMID:12140549
- MRPL11: null, systematic mutation set PMID:12140549
- BAP3: null, systematic mutation set PMID:12140549
- ASI2: null, classical genetics, no obvious phenotypes observed for null mutant in FY1679, W303, or CEN.PK2 backgrounds PMID:10028186; null, systematic mutation set PMID:12140549
- THR4: null, systematic mutation set PMID:12140549
- YOR139C: null, systematic mutation set PMID:12140549
- YHR139C-A: null, systematic mutation set PMID:12140549
- YBR051W: null, systematic mutation set PMID:12140549
- ADK1: null, classical genetics PMID:2848829; null, systematic mutation set PMID:12140549; null, systematic mutation set PMID:20413493
- DSS4: null, systematic mutation set PMID:12140549
- YBR134W: null, homozygous diploid, systematic mutation set PMID:11470404; null, systematic mutation set PMID:12140549
- UBC13: null, systematic mutation set PMID:12140549
- YML012C-A: null, systematic mutation set PMID:12140549
- YML108W: null, systematic mutation set PMID:12140549
- PKH3: null, systematic mutation set PMID:12140549
- IRC15: null, systematic mutation set PMID:12140549
- CBF1: null, systematic mutation set PMID:12140549
- QCR8 (ubiquinol--cytochrome-c reductase subunit 8): null, systematic mutation set PMID:12140549
- GTO3: null, systematic mutation set PMID:12140549
- YPR059C: null, systematic mutation set PMID:12140549
- CRR1: null, homozygous diploid, systematic mutation set PMID:11470404; null, systematic mutation set PMID:12140549
- SFL1: null, systematic mutation set PMID:12140549
- YOL036W: null, systematic mutation set PMID:12140549
- YNCG0028W: null, classical genetics, null mutant is viable and has no apparent growth defects PMID:22917587
- YPT31: null, systematic mutation set PMID:12140549
- STP2: null, systematic mutation set PMID:12140549
- YUH1: null, homozygous diploid, systematic mutation set PMID:11470404; null, systematic mutation set PMID:12140549; null, classical genetics
- ATR1: null, systematic mutation set PMID:12140549
- WWM1: null, classical genetics PMID:11274415
- HSE1: null, systematic mutation set PMID:12140549
- YPS1: null, systematic mutation set PMID:12140549
- ZRC1: null, systematic mutation set PMID:12140549
- YOL131W: null, homozygous diploid, systematic mutation set PMID:11470404; null, systematic mutation set PMID:12140549
- YNK1: null, systematic mutation set PMID:12140549
- AIM46: null, systematic mutation set PMID:12140549
- CSC1: null, systematic mutation set PMID:12140549
- HAT1: null, classical genetics PMID:10982821; null, systematic mutation set PMID:12140549
- IME1: null, systematic mutation set PMID:12140549
- CLB1 (B-type cyclin CLB1): null, classical genetics PMID:1849457; null, classical genetics PMID:1849458; null, classical genetics PMID:1387566; 1 more
- YNCG0017W: null, systematic mutation set PMID:24453985
- HTL1: null, systematic mutation set PMID:12140549
- YIL001W: null, systematic mutation set PMID:12140549
- YOR385W: null, systematic mutation set PMID:12140549
- RGT2: null, systematic mutation set PMID:12140549
- DGR2: null, homozygous diploid, systematic mutation set PMID:11470404; null, systematic mutation set PMID:12140549
- TRM5: null, classical genetics, growth is extremely slow PMID:11226173; null, classical genetics, growth is extremely slow PMID:17652090
- OSI1: null, homozygous diploid, systematic mutation set PMID:11470404; null, systematic mutation set PMID:12140549
- HLR1: null, systematic mutation set PMID:12140549
- YNCD0023C: null, systematic mutation set PMID:24453985
- YLL032C: null, classical genetics PMID:10487931; null, systematic mutation set PMID:12140549
- YNL028W: null, systematic mutation set PMID:12140549
- SUF6 (tRNA-Gly): null, systematic mutation set PMID:24453985
- BAP2: null, systematic mutation set PMID:12140549
- KAP120: null, systematic mutation set PMID:12140549
- YPR089W: null, systematic mutation set PMID:12140549
- YEL023C: null, homozygous diploid, systematic mutation set PMID:11470404; null, systematic mutation set PMID:12140549
- CHS3: null, systematic mutation set PMID:12140549
- PET112: null, classical genetics PMID:8082172; null, systematic mutation set PMID:12140549
- KAP123: null, systematic mutation set PMID:12140549
- YNCK0003W: null, systematic mutation set PMID:24453985
- ATG12: null, classical genetics PMID:10407271; null, systematic mutation set PMID:12140549
- DCN1: null, classical genetics PMID:11054824; null, systematic mutation set PMID:12140549
- STO1: null, systematic mutation set PMID:12140549
- YOL085C: null, systematic mutation set PMID:12140549
- YDR109C: null, systematic mutation set PMID:12140549
- MRPS8: null, systematic mutation set PMID:12140549
- SDT1: null, classical genetics PMID:10858443; null, systematic mutation set PMID:12140549
- YNCL0044W: null, systematic mutation set PMID:24453985
- NDE1: null, systematic mutation set PMID:12140549
- HYR1: null, systematic mutation set PMID:12140549
- STP4 (Stp4p): null, systematic mutation set PMID:12140549
- SAP155 (Sap155p): null, systematic mutation set PMID:12140549
- LSB1: null, systematic mutation set PMID:12140549
- FKH1: null, classical genetics PMID:10747051
- YNL095C: null, homozygous diploid, systematic mutation set PMID:11470404; null, systematic mutation set PMID:12140549
- YMR272W-B (uncharacterized protein): null, systematic mutation set PMID:16510898
- WTM1: null, systematic mutation set PMID:12140549
- NTH2: null, classical genetics PMID:7730323; null, systematic mutation set PMID:12140549
- ACL1 (ribosomal protein chaperone ACL1): null, systematic mutation set PMID:12140549
- GUP2: null, systematic mutation set PMID:12140549
- HRB1 (mRNA-binding protein): null, systematic mutation set PMID:12140549
- MRH1: null, classical genetics PMID:11447599; null, systematic mutation set PMID:12140549
- YDR149C: null, systematic mutation set PMID:12140549
- MUB1: null, classical genetics PMID:9427754; null, systematic mutation set PMID:12140549
- COX10: null, systematic mutation set PMID:12140549
- CYC2: null, systematic mutation set PMID:12140549
- CAJ1: null, systematic mutation set PMID:12140549
- RGS2: null, systematic mutation set PMID:12140549
- KTR2: null, systematic mutation set PMID:12140549
- CHK1: null, systematic mutation set PMID:12140549
- NCL1: null, systematic mutation set PMID:12140549
- YMR090W (uncharacterized protein): null, systematic mutation set PMID:12140549
- AGA2: null, classical genetics PMID:7770047; null, systematic mutation set PMID:12140549
- TAL1: null, systematic mutation set PMID:12140549
- YOL097W-A: null, systematic mutation set PMID:16510898
- YKT6: reduction of function, classical genetics PMID:33025734
- PSK2: null, systematic mutation set PMID:12140549
- RTG3: null, systematic mutation set PMID:12140549
- CTF18 (Ctf18p): null, systematic mutation set PMID:12140549
- NMA2: null, systematic mutation set PMID:12140549
- SAM37: null, classical genetics PMID:7698990; null, systematic mutation set PMID:12140549
- NSI1: null, systematic mutation set PMID:12140549
- VPS74: null, systematic mutation set PMID:12140549
- RSO55: null, systematic mutation set PMID:12140549
- YET1: null, systematic mutation set PMID:12140549
- YGR067C: null, systematic mutation set PMID:12140549
- YNCH0005W: null, systematic mutation set PMID:24453985
- FRE4: null, systematic mutation set PMID:12140549; null, classical genetics PMID:18657191
- PRM9: null, systematic mutation set PMID:12140549
- MRP13 (mitochondrial 37S ribosomal protein mS44 MRP13): null, systematic mutation set PMID:12140549
- YLL053C: null, classical genetics PMID:11113969; null, systematic mutation set PMID:12140549
- CMR3: null, systematic mutation set PMID:12140549
- HAL9: null, classical genetics PMID:11353088; null, systematic mutation set PMID:12140549; null, classical genetics PMID:11788967
- YPL197C: null, systematic mutation set PMID:12140549
- YKL091C: null, systematic mutation set PMID:12140549
- SPC2: null, systematic mutation set PMID:12140549
- GRX5: null, systematic mutation set PMID:12140549
- GTT3: null, systematic mutation set PMID:12140549
- CRZ1: null, systematic mutation set PMID:12140549
- PMT7: null, systematic mutation set PMID:12140549
- SYC1: null, systematic mutation set PMID:12140549
- CNL1: null, systematic mutation set PMID:12140549
- ATP23: null, systematic mutation set PMID:12140549
- GUD1: null, systematic mutation set PMID:12140549
- FAR1: null, systematic mutation set PMID:12140549
- SAP190: null, systematic mutation set PMID:12140549
- ROX1: null, systematic mutation set PMID:12140549
- UBC11: null, systematic mutation set PMID:12140549
- PIB2: null, systematic mutation set PMID:12140549
- FAT3: null, systematic mutation set PMID:12140549
- YET3: null, systematic mutation set PMID:12140549
- FDC1: null, systematic mutation set PMID:12140549
- YPR027C: null, homozygous diploid, systematic mutation set PMID:11470404; null, systematic mutation set PMID:12140549
- YNCE0009C: null, systematic mutation set PMID:24453985
- GMH1 (Gmh1p): null, systematic mutation set PMID:12140549
- MRX4: null, systematic mutation set PMID:12140549
- DLD3: null, systematic mutation set PMID:12140549
- RPS23B: null, systematic mutation set PMID:12140549
- ACO2: null, systematic mutation set PMID:12140549
